Organism: Homo sapiens
Source: Probes & Drugs

Targets (9):
- CASP7 (caspase 7): biochemical pActivity 5.1
- ALOX15 (arachidonate 15-lipoxygenase): biochemical pActivity 4.7
- BRCA1 (BRCA1 DNA repair associated): biochemical pActivity 4.4
- RORC (RAR related orphan receptor C): biochemical pActivity 4.85
- TSHR (thyroid stimulating hormone receptor): biochemical pActivity 4.7
- CASP1 (caspase 1): biochemical pActivity 4.4
- ALDH1A1 (aldehyde dehydrogenase 1 family member A1): biochemical pActivity 4.4
- HSD17B10 (hydroxysteroid 17-beta dehydrogenase 10): biochemical pActivity 4.45
- L3MBTL1 (L3MBTL histone methyl-lysine binding protein 1): biochemical pActivity 5.35

Compound: PD227985
